GSU STOMACH
Homo sapiens, Enrichr library Cancer Cell Line Encyclopedia

Set type: genes highly expressed in a cancer cell line relative to other lines
Resource: https://portals.broadinstitute.org/ccle/home

Genes (284):
OTC, AHCYL2, PPARA, CLRN3, ANKS4B, ZCCHC8, SAMD5, CCDC170, PSMD9, UNC119B, HNF4G, KSR2, RAB11A, KCNQ1, PRR15, LOC100506480, CAPN5, PTPRO, LTK, APOBEC1, COQ5, LOC730091, TTC29, SULT1C2, NDRG2,
MLXIP, RNF10, RAB5A, CES2, ZNF503, FUT2, A1CF, ARL6IP4, PIK3C2G, MYO1A, GJB1, CYP3A5, CHIC1, CYP2C18, GMDS, TOMM70, VPS33A, TMPRSS2, SPATA18, ANKRD40CL, NUDT16L2P, HR, CES3, SGK2, EPHX2,
C9orf152, LOC730102, HES5, CLDN18, NUBPL, TRAK1, PLA2G2A, LOC100505933, MSLN, ARHGAP27P1, PLCB3, LY6D, TRIAP1, BAAT, FUT6, PDCD6IP, ADH1C, FABP1, ANPEP, EDAR, PPP1R36, KCNJ3, DEGS2, CYP4F2, CAMKK2,
MED13L, LIPC, BCL2L15, GATC, MMP28, SLC28A3, RNF34, CALCOCO2, ACADS, NCOR2, TM4SF20, MIA2, ZDHHC1, LOC100129463, PRKAB1, NHERF4, PDE4C, MYO15B, DNAAF11, HOMEZ, PPP1R1B, RBP4, LINC02905, TNK2, MLEC,
SLC35E4, BTBD16, SP5, C12orf43, BCL2L14, KCNE3, GPA33, EIF2B1, TCAIM, LOC440993, GATA4, ACOT11, EPS8L3, INSC, DENR, CCNO, TTLL6, PHGR1, MTTP, ADRA2A, PRAP1, HOTAIR, CHST5, GK5, ODAM,
C9orf57, SPRING1, EAPP, OGFOD2, UBXN10, CLCN2, FMO5, CEMIP, MYH4, CDX2, RNF43, VPS37B, NPC1L1, FAM3D, DQX1, KBTBD12, ATP10B, LOC100134229, ABHD2, IL33, SLC9A3-OT1, VSIG2, FHIP1B, ANXA10, LOC201651,
ZNF792, LOC100132234, FBXO21, POF1B, ABTB1, DKK4, TUBAL3, CLDN2, LOC100289255, TRIM31, SACK1E, CFTR, LYZ, LGR6, IGLV3-25, SPPL3, ESAM, TNFRSF11A, GUCY2C, C8G, MYO7B, TM4SF5, TEP1, RASAL1, FAM86C1P,
STX19, PCK1, HIP1R, SLC28A2, HEPH, GPR15LG, GCN1, ZDHHC3, CDH17, KRT20, CDHR2, OPLAH, ANAPC5, MLXIPL, CYP2C9, UTS2, SPINK4, DHX37, USF3, AGR3, SBNO1, CNDP1, TTBK1, REG4, NTSR1,
SEMA4G, SYT13, DIABLO, NAALADL2, EPHX3, PLCD3, C2CD4A, FCGBP, LENG9, ADH4, NPY6RP, HNF1A, OSBPL7, ADH6, CHDH, HDHD3, LGALS4, PHETA1, LOC146336, ACSM3, LGALS2, SULT1E1, TPPP3, DNAAF2, SEC16B,
PAQR8, LRATD1, AMN, CTSE, POU2F3, AXIN2, CCDC198, RAI2, SPICE1, SULT2B1, CFAP44, FBXO34, HOTTIP, ANXA13, MUC13, GPR35, LOC100130855, CYP4F12, DDX55, MYOM1, SLC9A3, LOC100507511, AKR7A3, CALML4, EHHADH,
PTPRB, CABP1, CAPN9, ZBTB7C, USH1C, SNRNP35, GIPC2, CAPN12, KLHDC2, CDHR5, HOXA13, BTNL8, HHLA2, VIL1, IYD, HMGCS2, ERLN, TOGARAM1, MUC17, NUDT16, LRRC66, TMEM120B, NOS3, SLC44A4, C3orf85,
NOTUM, GRAMD1C, LOC100505989, BTNL3, KDM7A, MEP1A, UNC5CL, SLCO2B1, AKAP19
